Regulator: Etv4 (ets variant 4)
Species: Mus musculus
Database: RegNetwork

Targets (40):
Timp1 Sat1 Fgfr2 Agtr2 Fgfr1 Slc26a1 Fgfr3 Mmp13 Btk Setd1a Rpl32 Vim Psen1 Ccnd2 Madcam1 Cdk1 Ldb1 Cd5 Brca1 Man2b1 T Cbx2 Crisp1 Fgfr4 Mmp9
Gba1 Mmp2 Pcna Hfe Zhx1 Gpx5 Plau Sgpp1 Mmp3 Spp1 Pax8 Ca5a Krt8 Bdkrb1 Srf
